# inherited bleeding disorder, platelet-type

Organism: Homo sapiens
Source: GenCC gene-disease validity submissions

Genes (1):
- RGS18 (regulator of G protein signaling 18): limited (autosomal dominant, Ambry Genetics)

Shown not to apply (1):
- P2RX1 (purinergic receptor P2X 1): disputed evidence (autosomal dominant, ClinGen)

Identifier: MONDO:0000009
